Organism: Homo sapiens
Source: miEAA, GO Annotations indirect mature

microRNAs (260):
hsa-let-7a-3p, hsa-let-7b-3p, hsa-let-7b-5p, hsa-let-7c-5p, hsa-let-7f-1-3p, hsa-let-7f-2-3p, hsa-miR-101-3p, hsa-miR-103a-3p, hsa-miR-106a-5p, hsa-miR-106b-5p, hsa-miR-107, hsa-miR-1185-1-3p, hsa-miR-1185-2-3p, hsa-miR-1226-3p, hsa-miR-122b-5p, hsa-miR-1236-3p, hsa-miR-124-3p, hsa-miR-1244, hsa-miR-1246, hsa-miR-125b-5p, hsa-miR-1277-5p, hsa-miR-129-1-3p, hsa-miR-129-5p, hsa-miR-1297, hsa-miR-135a-5p,
hsa-miR-135b-5p, hsa-miR-136-5p, hsa-miR-142-3p, hsa-miR-145-5p, hsa-miR-148a-3p, hsa-miR-148a-5p, hsa-miR-148b-5p, hsa-miR-149-5p, hsa-miR-150-3p, hsa-miR-150-5p, hsa-miR-153-3p, hsa-miR-155-5p, hsa-miR-15a-5p, hsa-miR-15b-5p, hsa-miR-16-5p, hsa-miR-17-5p, hsa-miR-181a-5p, hsa-miR-181b-5p, hsa-miR-181c-5p, hsa-miR-181d-5p, hsa-miR-182-5p, hsa-miR-183-3p, hsa-miR-183-5p, hsa-miR-186-5p, hsa-miR-190a-3p,
hsa-miR-1910-5p, hsa-miR-192-5p, hsa-miR-195-5p, hsa-miR-199a-3p, hsa-miR-199a-5p, hsa-miR-199b-3p, hsa-miR-200a-3p, hsa-miR-200a-5p, hsa-miR-203a-3p, hsa-miR-205-3p, hsa-miR-208a-3p, hsa-miR-208b-3p, hsa-miR-20a-5p, hsa-miR-20b-5p, hsa-miR-21-5p, hsa-miR-210-3p, hsa-miR-2113, hsa-miR-2115-5p, hsa-miR-214-3p, hsa-miR-215-5p, hsa-miR-218-5p, hsa-miR-221-3p, hsa-miR-224-5p, hsa-miR-2278, hsa-miR-26a-1-3p,
hsa-miR-26a-5p, hsa-miR-26b-5p, hsa-miR-27a-3p, hsa-miR-29a-3p, hsa-miR-29a-5p, hsa-miR-29b-3p, hsa-miR-29c-3p, hsa-miR-302a-3p, hsa-miR-302b-3p, hsa-miR-302c-3p, hsa-miR-302d-3p, hsa-miR-302e, hsa-miR-3065-3p, hsa-miR-30a-5p, hsa-miR-3121-5p, hsa-miR-3129-5p, hsa-miR-3144-3p, hsa-miR-3147, hsa-miR-3148, hsa-miR-3160-5p, hsa-miR-3162-3p, hsa-miR-3180-5p, hsa-miR-3187-3p, hsa-miR-3194-5p, hsa-miR-320a-3p,
hsa-miR-320c, hsa-miR-324-3p, hsa-miR-331-3p, hsa-miR-335-5p, hsa-miR-33a-3p, hsa-miR-346, hsa-miR-34a-3p, hsa-miR-34a-5p, hsa-miR-34b-5p, hsa-miR-34c-3p, hsa-miR-3606-3p, hsa-miR-361-3p, hsa-miR-3617-5p, hsa-miR-3648, hsa-miR-3688-5p, hsa-miR-369-3p, hsa-miR-370-3p, hsa-miR-372-3p, hsa-miR-373-3p, hsa-miR-374a-3p, hsa-miR-374a-5p, hsa-miR-374b-5p, hsa-miR-375-3p, hsa-miR-376a-5p, hsa-miR-377-3p,
hsa-miR-383-3p, hsa-miR-3942-3p, hsa-miR-3973, hsa-miR-409-3p, hsa-miR-409-5p, hsa-miR-410-3p, hsa-miR-421, hsa-miR-424-5p, hsa-miR-425-5p, hsa-miR-4255, hsa-miR-4262, hsa-miR-4272, hsa-miR-4290, hsa-miR-4422, hsa-miR-4425, hsa-miR-4465, hsa-miR-4474-3p, hsa-miR-4496, hsa-miR-450b-3p, hsa-miR-4529-5p, hsa-miR-4632-3p, hsa-miR-4643, hsa-miR-4668-5p, hsa-miR-4671-3p, hsa-miR-4677-3p,
hsa-miR-4679, hsa-miR-4685-5p, hsa-miR-4709-5p, hsa-miR-4722-5p, hsa-miR-4753-3p, hsa-miR-4757-5p, hsa-miR-4758-3p, hsa-miR-4760-5p, hsa-miR-4761-5p, hsa-miR-4765, hsa-miR-4768-5p, hsa-miR-4786-3p, hsa-miR-4789-5p, hsa-miR-484, hsa-miR-488-5p, hsa-miR-497-5p, hsa-miR-499a-5p, hsa-miR-501-5p, hsa-miR-5010-3p, hsa-miR-5011-5p, hsa-miR-505-3p, hsa-miR-505-5p, hsa-miR-506-5p, hsa-miR-5089-5p, hsa-miR-5091,
hsa-miR-512-5p, hsa-miR-513a-3p, hsa-miR-513c-3p, hsa-miR-5195-3p, hsa-miR-519a-3p, hsa-miR-519b-3p, hsa-miR-519c-3p, hsa-miR-519d-3p, hsa-miR-520a-3p, hsa-miR-520b-3p, hsa-miR-520c-3p, hsa-miR-520d-3p, hsa-miR-520e-3p, hsa-miR-520g-3p, hsa-miR-520h, hsa-miR-526b-3p, hsa-miR-532-3p, hsa-miR-548az-5p, hsa-miR-548c-3p, hsa-miR-548e-5p, hsa-miR-548l, hsa-miR-548t-5p, hsa-miR-552-3p, hsa-miR-5586-3p, hsa-miR-5683,
hsa-miR-5692a, hsa-miR-5692b, hsa-miR-5692c, hsa-miR-5697, hsa-miR-5739, hsa-miR-582-3p, hsa-miR-590-3p, hsa-miR-607, hsa-miR-6083, hsa-miR-616-5p, hsa-miR-619-5p, hsa-miR-624-3p, hsa-miR-641, hsa-miR-6501-3p, hsa-miR-6504-3p, hsa-miR-6513-5p, hsa-miR-6515-3p, hsa-miR-652-3p, hsa-miR-663a, hsa-miR-671-5p, hsa-miR-6728-5p, hsa-miR-6744-3p, hsa-miR-6778-3p, hsa-miR-6785-3p, hsa-miR-6787-3p,
hsa-miR-6809-3p, hsa-miR-6814-5p, hsa-miR-6833-3p, hsa-miR-6835-3p, hsa-miR-6837-5p, hsa-miR-6838-5p, hsa-miR-6845-3p, hsa-miR-6849-3p, hsa-miR-6858-3p, hsa-miR-6873-3p, hsa-miR-6874-3p, hsa-miR-6878-3p, hsa-miR-7108-5p, hsa-miR-7113-5p, hsa-miR-7159-5p, hsa-miR-744-5p, hsa-miR-769-3p, hsa-miR-769-5p, hsa-miR-7849-3p, hsa-miR-8061, hsa-miR-8062, hsa-miR-8064, hsa-miR-8485, hsa-miR-875-5p, hsa-miR-877-3p,
hsa-miR-885-5p, hsa-miR-891a-3p, hsa-miR-9-5p, hsa-miR-92a-3p, hsa-miR-93-5p, hsa-miR-942-5p, hsa-miR-944, hsa-miR-96-5p, hsa-miR-98-3p, hsa-miR-99b-3p

microRNA set: beta-catenin destruction complex (GO:0030877)
